GO term: peptidylglycine monooxygenase activity
Species: Drosophila melanogaster
Database: Gene Ontology annotations
Description: Catalysis of the reaction: peptidyl-glycine + ascorbate + O2 = peptidyl(2-hydroxyglycine) + dehydroascorbate + H2O.
Identifier: GO:0004504
Synonyms: peptidylglycine 2-hydroxylase activity
Parent terms: is a oxidoreductase activity, acting on paired donors, with incorporation or reduction of molecular oxygen, reduced ascorbate as one donor, and incorporation of one atom of oxygen
Aspect: molecular function
Evidence codes: IDA direct assay; IEA electronic annotation

Genes annotated directly (1):
- Phm (Peptidylglycine-alpha-hydroxylating monooxygenase): enables, IDA PMID:9006979; IEA
